Gene set: Childhood disintegrative disorder
Species: Homo sapiens
Database: Enrichr library Rare Diseases AutoRIF ARCHS4 Predictions
Set type: genes associated with a disease
Resource: https://amp.pharm.mssm.edu/geneshot/

Genes (200):
VSNL1, NGEF, PPP2R2C, KLC2, STXBP1, NEURL4, TNK2, CABP1, RP5-1187M17.10, MADD, SLC12A5, FAM163B, PACSIN1, BSN, LGI3, DCTN1, FBXO41, GDI1, KCNC3, IDS, MAP1A, MOBP, PRKAR1B, MPRIP, PNMA8B,
PHF24, MTURN, PIP5K1C, HPCA, SCAMP5, CALM3, SNAP91, PPP3R1, GABBR1, DAAM2, ATP1A3, PRKACA, SYN2, GRIN1, IQSEC2, SNCB, NRXN2, SLC8A2, GABARAPL1, MAPK8IP1, MAPK8IP3, SYP, KIF1A, CAMK2A, PPP1R9B,
PTGDS, NCS1, THY1, ACAP3, ADAM11, NACC2, DNAJB2, DDN, STX1B, MINK1, TOLLIP, KCNA2, CNTNAP1, GIT1, NDRG4, PCDHGC5, CAMKK2, DGKZ, RALGDS, DYNC1H1, NDRG2, SNPH, CTIF, YWHAG, KCNH3,
SEPTIN5, HCN2, TMEM151B, MYO5A, SYN1, NCDN, ARHGEF11, SLC6A17, TEF, SPTAN1, GNAO1, SYNGR1, RPH3A, CIC, CASKIN1, CPLX1, ARHGEF25, PAQR6, AK5, MEF2D, MYO9B, SBF1, KCNJ4, RIMS3, CLSTN3,
PSD, SORT1, PLEKHM2, CAMK2B, ABCA2, PKD1, CARNS1, NPTXR, SLC6A7, BRSK1, STX1A, PDZD4, PPFIA4, SV2B, NRGN, ASPNAT, MCF2L, WBP2, APLP1, RUNDC3A, KIAA0513, TPPP, PLEKHB1, RASGRF1, ATP2B2,
SNAP25, OPALIN, TMEM235, HIPK2, TUBB4A, DIRAS1, HPCAL4, FBXL16, IQSEC1, UNC13A, MAG, KCNT1, PLP1, CADM3, GPRC5B, FAM168A, MAPK8IP2, ZER1, KCNAB2, ARHGEF2, MAP4, PHYHIP, JPH3, ADD1, SPTBN4,
THRA, DNM1, SLC17A7, UNC5A, ITPK1, ATP2A2, SIRPA, CA11, ZC3H7B, ADGRB2, ZBTB47, MAPRE3, CPLX2, SEPTIN4, DLG4, ERMN, PI4KA, ATXN7L3, GABRD, IQSEC3, GAS7, SCN1B, CERCAM, KCNJ9, PEX5L,
B3GAT1, MYO18A, FGF1, KIF5A, HTT, NAPB, CAMTA2, FAIM2, ATP6V0A1, CLIP2, CHN1, CHRM1, TOM1L2, LYNX1, HECTD4, CEND1, DIRAS2, SLC22A17, GNB1, AGAP2, CHD5, DENND5A, LMTK1, PRKCE, MAP3K10
